Organism: Gallus gallus
Source: Gene Ontology annotations
Aspect: biological process
Evidence codes: IEA electronic annotation

Genes annotated directly: involved in, IEA (9):
- CETP (cholesteryl ester transfer protein)
- ABCA1 (ATP binding cassette subfamily A member 1)
- ABCA5 (ATP binding cassette subfamily A member 5)
- ABCG1 (ATP binding cassette subfamily G member 1)
- SCARB1 (scavenger receptor class B member 1)
- LCAT (lecithin-cholesterol acyltransferase)
- APOA4 (apolipoprotein A4)
- LIPG (lipase G, endothelial type)
- APOA1 (apolipoprotein AI)

GO term: reverse cholesterol transport
The directed movement of peripheral cell cholesterol, cholest-5-en-3-beta-ol, towards the liver for catabolism.
Identifier: GO:0043691
Parent terms: is a cholesterol transport
